# abnormal circulating pituitary hormone level

Organism: Mus musculus (genes given as human orthologs)
Source: Harmonizome dataset MPO Gene-Phenotype Associations
Set type: phenotype
Association: gene-phenotype associations from phenotyping studies of knockout mice
Measurement: association by various assays depending on phenotype

aberration in the blood concentration of any of the hormones secreted by the pituitary (Mammalian Phenotype Ontology, MP_0005116)

Genes (131):
PTGS2, CORT, NCOA1, IGF1, GPR3, DIO3, PRLR, SOCS2, VGF, LIF, DDX20, DRD2, SIX5, PAX8, PTGER3, NKX2-1, VIP, FOXE1, TPO, ADRA1B, SERP1, PTDSS2, NTRK2, THRB, RIMS2,
CYP11B2, JUND, HOXA5, KISS1R, PCSK1, HMX3, IRS2, FGF21, UTP14C, ACVR2A, PSEN1, AGTR2, XPA, TRHR, LAMA2, VDR, MARK2, CYP19A1, BCL2L2, PROP1, GNRH1, ASIP, HTR2C, TBX19, PRL,
MC2R, POU1F1, AVPR1B, HNF1A, STAT5B, PCYT1B, TRH, NR3C1, GRID2, LHX9, NOS1, NPEPPS, OTX2, INHBB, PGR, INHA, GHR, PAX6, ESR2, CNR1, CYP11A1, FOXN1, LMNA, GABBR1, CGA,
AR, BRS3, TAF4B, AMH, PDE8B, CLOCK, NPC1, FOXA1, MEX3C, FOXO3, CPE, PLK4, LHCGR, SST, ADCYAP1, CRTC1, FSHR, LATS1, ESR1, FANCL, UCN2, CDKN2D, HMX2, INHBA, NHLH2,
MRC1, SSTR2, LIN28A, GDF9, TLR2, BGLAP, DHH, THRA, CHST8, DUOX2, DIO2, GHRHR, ADRM1, TSHR, KIT, POMC, NOS2, SOD1, MBOAT4, SIRT1, AFP, GNRHR, TG, UBE2Q1, KISS1,
CDK4, FSHB, NR1H3, ZMPSTE24, PTGER1, LHX3

Link: http://www.informatics.jax.org/searches/Phat.cgi?id=MP:0005116
